# NCIH647

Organism: Homo sapiens
Source: Harmonizome dataset DepMap CRISPR Gene Dependency
Set type: cell line
Association: gene-cell line associations by sensitivity of cell line to gene knockdown
Measurement: relative cell proliferation

Lung Adenosquamous Carcinoma cell line (Cancer Dependency Map)

Genes (621):
TGM7, MTHFSD, TOMM20L, PRDM11, FLAD1, VAT1L, SDCBP2, GREM2, NECAB2, NICOL1, ZNF793, ZIC4, OR2H1, LYSMD2, CCDC124, GALNT8, ITM2C, CEACAM21, ATG2B, MYL7, ART4, S1PR5, ANP32D, ADAD2, PPP1R12B,
COL8A2, C10orf53, PIGQ, GLTPD2, ZNF266, WFDC8, GOLGA7, TMEM52, FKBP3, TEX101, KLHDC9, LIN7B, NMUR1, TRHDE, ZFP90, ZNF77, FRMPD1, CDYL2, MACROH2A2, GJA8, CYP2S1, CELSR3, TRPM4, CA10, B3GALT2,
TMEM221, TNFRSF1A, DNAH11, METTL8, CDHR4, CAPNS1, BTBD9, SPAG7, NTRK2, SLC35F2, ERO1B, DCD, LAG3, TRMT10B, GRIN2D, ZNF784, CX3CR1, LPO, CALCR, DLK1, TJP2, STYXL1, PRKD2, JKAMP, TNFRSF25,
OSGIN2, GPD1, SLC47A2, KANK1, SAMD9L, SPRED1, B3GNT3, REC114, NLGN1, SREK1IP1, GABRG3, SSTR2, KRIT1, MOB2, FOXF1, GALK2, CLMB, IQCN, EPB41L1, TPBG, CDA, LGALS3BP, FOLR1, SOX6, PHGR1,
RNH1, TRMU, SRC, FTHL17, MAP2K7, NDFIP1, EVA1C, PLEKHF2, SLC46A2, NAP1L1, GLIS2, SP140, TRPM5, MUC17, CATSPER3, PCDHB2, NCAM2, TNC, PPT2, TMEM186, XIRP1, PRKAA2, ZNF17, TMEM247, PTPRZ1,
ZNF114, CPXM2, TCL1B, FUT2, CDCA2, MIER1, P3H1, TBX2, ZIC3, GRIK5, DRC5, SPTBN5, OR52E6, NCOA5, METTL23, RSPO4, ABCA1, SLC39A2, SHROOM4, TMEM273, SCN1B, BCAN, MYH6, RNASE1, NEK1,
PHF7, SLCO2A1, ZNF541, OR51A7, ITLN1, MT3, RPEL1, ABCD1, LIN9, HOXD9, RASA4B, COL12A1, UCN3, UNC45A, IFI44, KRTAP10-3, MKNK2, OPCML, HYLS1, ZNF214, DLX5, COQ8B, KCNK9, H1-0, LAMA5,
ZNF648, PIK3CD, ASNSD1, RBL1, FBXO39, CYP3A5, FAN1, SERPINB5, ALPG, S100PBP, DNAJA4, OR51F2, TUBB6, CKAP2, FFAR2, GDNF, HABP2, PRR35, TMEM235, FMO2, MTMR12, SLCO1B3, PKIG, GPR17, SPSB4,
MPHOSPH6, NFE2L2, SPRING1, DISP3, CAPS2, TFPT, CDON, WDR76, CD70, ERCC8, BMP10, HNRNPD, MBOAT4, SLC38A11, SH2D4A, CXCR3, EHD4, PTPRG, ROBO2, HOXD3, SERTAD4, ZIC5, RNF181, ZNF616, ARHGAP26,
NLRP6, DLGAP3, FAM24B, LYRM2, FMNL1, VWC2, SRSF4, COL9A3, PCSK5, ZBTB37, SPICE1, ITGB7, BBX, GALNT9, EFCAB5, TMEM60, PCED1A, NCAN, PHLDB3, ESYT1, SLC16A13, TAPT1, NF1, SPATA16, COL5A2,
SLCO6A1, CNBD2, MRM1, GRID2, OR2AG1, MYO1D, SIX1, TMEM42, CUX2, VAMP1, IL17B, LCE2D, AP1G2, RGS7, TGFBR3L, GPR174, LSP1, COL3A1, CEP135, OC90, UGT2B11, HAP1, DEFA4, UMOD, LATS1,
RNF114, TBX22, CA13, STK3, GIGYF2, ABCA5, MBOAT1, BTN3A1, LPAR4, LMTK2, CEP152, TCEAL4, SCML2, HEATR6, SLC27A2, ACE, PURG, CASKIN1, AVPR2, WFDC10B, SLC9A7, TMBIM6, CYP2F1, RNASE2, NUDT16L1,
HCFC1R1, ATXN7L3B, OSGEPL1, ABRAXAS1, PRDX1, ASIC4, BCAP31, SCARA3, QTMAN, SNAP29, LOX, RPS6KA6, NXF3, KCTD2, CIC, DISP1, ANOS1, ZC3H3, FILIP1, PRKACG, SMURF1, M6PR, SUMO1, OR10G3, KCNA7,
FAM180A, GJA9, ITPRID2, ZNF813, ZNF341, CYP4F22, ESCO2, ZKSCAN3, NOTCH4, MEIOC, SSH1, PJA1, INSL3, TRIR, ZCCHC17, OR11L1, CARD10, KCTD19, CRB1, ASPM, UBQLN1, RYR2, HSPA12B, KPNA6, PGAP4,
ABCA8, PCDHGB6, PRKCQ, DDX19A, WNT10A, PEX1, GPR15, OR6S1, ZBED11, RINL, PHF23, MAL, DLGAP5, SPNS2, RAB3GAP2, SEPTIN6, IQCC, SLC43A1, PNPLA4, ZNF319, FGL1, ZSCAN1, IST1, B3GAT2, LRRC2,
AKAP10, CTPS2, JARID2, C5AR1, PRDX4, CLRN2, KIF27, HES3, KIF2C, DKK3, TMTC4, ZNF829, ADGRA2, NLRP13, HASPIN, CDK16, SEMA3F, TEKTIP1, MYH4, OR1J1, IP6K3, FAM110B, ZNF580, KLHL27, MRC2,
PDZRN3, FEV, CS, PPP4R3A, RMDN2, MYPOP, C11orf71, CHN2, TAS2R46, LOXL1, EIF2A, RNF25, DYNLRB2, SMARCC1, TUBA1A, PPM1E, ALPL, MFSD6, KIF2B, RLN3, D2HGDH, WDR4, KPNA2, RFX2, ROR2,
PLA2G6, CCL14, DTD1, LRRC38, CEP295, CORO2A, GPX8, HOXC9, ROPN1B, SLC35A4, SLC10A1, TSPEAR, CDIP1, HSPA1L, MOAP1, NAT1, COCH, TTLL5, C11orf65, PAQR7, TIMM17A, H4C7, STX11, SLN, CFH,
MANF, SLC22A11, NDRG4, TRIM46, MRGPRX3, ATP1B4, SRM, CACNG1, TAS1R3, SERPINF1, LBP, MANBAL, LRIG3, SLC15A3, TSNAX, CIB3, RAB3GAP1, ARHGAP44, FGF1, ACKR1, SGPP2, HTR3D, HNRNPLL, ILKAP, RHOBTB2,
THRAP3, PALLD, SMAD3, FAM53B, IL40, GSDMB, YPEL4, BORCS8, ABHD13, RBPMS, C2orf68, GIMAP1, PIP4P2, SLC5A1, JAKMIP2, MAN2C1, NSRP1, PTDSS1, RRAD, RAB6B, ZSWIM6, CACNB3, CYP26A1, CAVIN1, NKX2-2,
CPT1C, SACK1A, TRIM9, TFDP3, CMTR2, LRCH3, ARHGAP12, PCDHB10, PPP1R1B, SLC33A1, CRISP1, CLC, USP15, MINDY4, MIMS1, SRL, KHDC4, SREBF1, CTSD, PXT1, OR8G5, MCCC2, DPRX, ARID1A, ERICH6,
SEPTIN14, AMZ2, CXXC1, MYOM1, SLC26A8, TMEM125, COQ10A, C15orf62, OR2J2, ZCWPW1, OAZ1, STOML3, DCC, HBZ, SCO1, SYNJ2BP, WNT11, FGD4, OR4K14, TBX4, MAST2, DRGX, SRRM2, F2R, MPLKIP,
ERBIN, ITGB3, HELB, MBTD1, USP31, HOXA4, STK36, WFIKKN1, GTF2IRD1, FAM185A, ZNF688, CDH2, BLOC1S1, ABHD2, CHTF18, ARMCX2, SHISA6, RGS12, OR7G2, SLITRK6, ASB17, RASGRP4, PCDHA2, CROT, COL1A2,
ZNF687, OR9G4, RNASE6, TATDN3, AP4S1, WFDC6, SMARCD2, GSTM3, C16orf90, COG2, COL6A6, ACSL3, ARMC6, PIK3R4, EEF1AKMT1, GDA, NPAP1, VEGFA, ROS1, GLIPR2, TTC14, DHX35, SMIM7, EEF2K, CMTM8,
SUCO, FEZF2, OR4C3, ACACA, SLC44A2, MATN4, NDST3, HOXC6, RSRP1, PCDHA9, ZEB1, HOXA11, PLEKHH1, KCNK12, TUBAL3, EDEM3, SLC46A3, ACHE, APOBEC3B, OR10Z1, KRTAP5-11

Link: https://depmap.org/portal/cell_line/ACH-000378
